neuron projection regeneration
Rattus norvegicus, Gene Ontology annotations

The regrowth of neuronal processes such as axons or dendrites in response to their loss or damage.

Identifier: GO:0031102
Parent terms: is a regeneration; is a neuron projection development; is a cellular response to stress
Child terms with annotated genes: axon regeneration (36); dendrite regeneration (3)
Aspect: biological process
Evidence codes: IBA biological aspect of ancestor; IEP expression pattern; IMP mutant phenotype; ISO sequence orthology; TAS traceable author statement

Genes annotated directly (9):
- Ptprf (protein tyrosine phosphatase, receptor type, F): acts upstream of or within, ISO
- Bdnf (brain-derived neurotrophic factor): involved in, IMP PMID:32822705
- Nos1ap (nitric oxide synthase 1 adaptor protein): involved in, IEP PMID:10762708
- Ulk1 (unc-51 like autophagy activating kinase 1): involved in, IMP PMID:18007665
- Gfap (glial fibrillary acidic protein): acts upstream of or within, ISO
- Adm (adrenomedullin): involved in, IMP PMID:17101235
- Omg (oligodendrocyte-myelin glycoprotein): acts upstream of or within, ISO | involved in, IBA
- Apoe (apolipoprotein E): involved in, TAS PMID:12898539
- Smo (smoothened, frizzled class receptor): involved in, IEP PMID:15356205

Further genes annotated to more specific terms (38):
Apod Map1b Mag Dhfr Apoa1 Muc3a Tspo Nefl Bcl2 Nefm Tnc Isl1 Ncam1 Nefh Mmp2 Jun Bex1 Fas Calu Chst3 Lamb2 Matn2 Cntf Nrep Folr1
Rxra Ctnna1 Enpp1 Ptn Jak2 Mapk8ip3 Erbb2 Jam3 Cspg5 Apoa4 Chl1 Dag1 Vcan
